Organism: Homo sapiens
Source: miEAA, KEGG mature (part 1 of 2)

microRNAs (1847):
hsa-miR-409-5p, hsa-miR-3162-5p, hsa-miR-494-5p, hsa-miR-6127, hsa-miR-150-5p, hsa-miR-3188, hsa-miR-19b-3p, hsa-miR-92b-5p, hsa-miR-196b-3p, hsa-miR-5192, hsa-miR-5572, hsa-miR-3074-3p, hsa-miR-152-3p, hsa-miR-4698, hsa-miR-1227-3p, hsa-miR-181c-3p, hsa-miR-551b-5p, hsa-miR-5590-5p, hsa-miR-518c-5p, hsa-miR-34a-3p, hsa-miR-141-5p, hsa-miR-6798-5p, hsa-miR-656-5p, hsa-miR-4291, hsa-miR-887-3p,
hsa-miR-1321, hsa-miR-4684-5p, hsa-miR-889-3p, hsa-miR-651-3p, hsa-miR-4765, hsa-miR-6814-5p, hsa-miR-449a, hsa-miR-4293, hsa-miR-3654, hsa-miR-6870-3p, hsa-miR-1911-3p, hsa-miR-299-5p, hsa-miR-6774-5p, hsa-miR-1263, hsa-miR-3184-5p, hsa-miR-6857-5p, hsa-miR-4755-5p, hsa-miR-2392, hsa-miR-6829-3p, hsa-miR-4318, hsa-miR-1307-3p, hsa-miR-3144-3p, hsa-miR-892c-5p, hsa-miR-4769-5p, hsa-miR-8064,
hsa-miR-585-3p, hsa-miR-564, hsa-miR-223-3p, hsa-miR-4508, hsa-miR-4778-5p, hsa-miR-3606-3p, hsa-miR-1909-5p, hsa-miR-181c-5p, hsa-miR-2276-3p, hsa-miR-187-3p, hsa-miR-3173-3p, hsa-miR-598-5p, hsa-miR-4791, hsa-miR-216b-3p, hsa-miR-4317, hsa-miR-200a-3p, hsa-miR-191-5p, hsa-miR-4661-3p, hsa-miR-937-5p, hsa-miR-548ba, hsa-miR-8082, hsa-miR-3162-3p, hsa-miR-7856-5p, hsa-miR-3681-3p, hsa-miR-6764-3p,
hsa-miR-195-3p, hsa-miR-548l, hsa-miR-4741, hsa-miR-3120-3p, hsa-miR-4793-3p, hsa-miR-32-3p, hsa-miR-5582-5p, hsa-miR-4474-5p, hsa-miR-3118, hsa-miR-3130-5p, hsa-miR-4701-5p, hsa-miR-99b-5p, hsa-miR-548au-3p, hsa-miR-4433a-5p, hsa-miR-877-5p, hsa-miR-4671-5p, hsa-miR-3929, hsa-miR-5688, hsa-miR-548ay-5p, hsa-miR-764, hsa-miR-599, hsa-miR-8485, hsa-miR-6729-3p, hsa-miR-7157-5p, hsa-miR-433-5p,
hsa-miR-144-3p, hsa-miR-3116, hsa-miR-23a-5p, hsa-miR-520a-5p, hsa-miR-346, hsa-miR-4774-5p, hsa-miR-3913-5p, hsa-miR-498-5p, hsa-miR-888-5p, hsa-miR-340-5p, hsa-miR-5190, hsa-miR-567, hsa-miR-6783-3p, hsa-miR-5195-5p, hsa-miR-301b-3p, hsa-miR-4483, hsa-miR-381-3p, hsa-miR-32-5p, hsa-miR-377-5p, hsa-miR-620, hsa-miR-4696, hsa-miR-139-5p, hsa-miR-6128, hsa-miR-130b-3p, hsa-miR-942-5p,
hsa-miR-4464, hsa-miR-4273, hsa-miR-4260, hsa-miR-519a-3p, hsa-miR-17-3p, hsa-miR-4326, hsa-miR-3605-5p, hsa-miR-6855-5p, hsa-miR-7975, hsa-miR-4777-5p, hsa-miR-2861, hsa-miR-6816-3p, hsa-miR-193a-5p, hsa-miR-6867-5p, hsa-miR-33a-5p, hsa-miR-4715-3p, hsa-miR-4679, hsa-miR-548ah-5p, hsa-miR-149-3p, hsa-miR-335-5p, hsa-miR-205-3p, hsa-miR-632, hsa-miR-6791-3p, hsa-miR-4669, hsa-miR-4632-5p,
hsa-miR-342-5p, hsa-miR-378i, hsa-miR-5698, hsa-miR-3689d, hsa-miR-369-3p, hsa-miR-6728-3p, hsa-miR-3134, hsa-miR-3135a, hsa-miR-6754-5p, hsa-miR-3941, hsa-miR-3674, hsa-miR-222-3p, hsa-miR-30c-5p, hsa-miR-574-5p, hsa-miR-4435, hsa-miR-3619-5p, hsa-miR-6845-3p, hsa-miR-4649-3p, hsa-miR-6758-3p, hsa-miR-4713-3p, hsa-miR-302a-3p, hsa-miR-6847-3p, hsa-miR-4659a-3p, hsa-miR-548a-5p, hsa-miR-6835-5p,
hsa-miR-4324, hsa-miR-329-3p, hsa-miR-6847-5p, hsa-miR-759, hsa-miR-3915, hsa-miR-4768-3p, hsa-miR-646, hsa-miR-5002-5p, hsa-miR-6887-5p, hsa-miR-7705, hsa-miR-1258, hsa-miR-558, hsa-miR-3150b-3p, hsa-miR-6755-5p, hsa-miR-29a-3p, hsa-miR-3190-5p, hsa-miR-1236-3p, hsa-miR-3927-5p, hsa-miR-6736-3p, hsa-miR-378g, hsa-miR-499a-3p, hsa-miR-4732-5p, hsa-miR-6826-5p, hsa-miR-670-3p, hsa-miR-548as-3p,
hsa-miR-193b-5p, hsa-miR-138-1-3p, hsa-miR-214-3p, hsa-miR-151a-5p, hsa-miR-4492, hsa-miR-2276-5p, hsa-miR-4727-5p, hsa-miR-5089-3p, hsa-miR-6891-5p, hsa-miR-4493, hsa-miR-524-5p, hsa-let-7g-3p, hsa-miR-6894-5p, hsa-miR-3159, hsa-miR-1972, hsa-miR-3138, hsa-miR-6765-5p, hsa-miR-6890-3p, hsa-miR-3127-3p, hsa-miR-6804-5p, hsa-miR-145-3p, hsa-miR-185-5p, hsa-miR-208b-5p, hsa-miR-6752-5p, hsa-miR-940,
hsa-miR-3135b, hsa-miR-16-1-3p, hsa-miR-3919, hsa-miR-6741-3p, hsa-miR-3937, hsa-miR-3064-3p, hsa-miR-106a-5p, hsa-miR-1231, hsa-miR-3157-3p, hsa-miR-520c-3p, hsa-miR-3197, hsa-miR-4309, hsa-miR-6720-5p, hsa-miR-3612, hsa-miR-27a-5p, hsa-miR-545-5p, hsa-miR-548av-5p, hsa-miR-548s, hsa-miR-4707-5p, hsa-miR-92a-2-5p, hsa-miR-3614-3p, hsa-miR-4270, hsa-miR-548k, hsa-miR-6072, hsa-miR-6500-3p,
hsa-miR-4298, hsa-miR-3622b-5p, hsa-miR-6715b-5p, hsa-miR-1264, hsa-miR-7-1-3p, hsa-miR-6871-5p, hsa-miR-4665-5p, hsa-miR-7156-5p, hsa-miR-4491, hsa-miR-6763-5p, hsa-miR-4657, hsa-miR-6860, hsa-miR-6887-3p, hsa-miR-2681-5p, hsa-miR-3158-5p, hsa-miR-34c-5p, hsa-miR-8089, hsa-miR-4760-3p, hsa-miR-557, hsa-miR-5583-3p, hsa-miR-628-3p, hsa-miR-3167, hsa-miR-493-5p, hsa-miR-7108-5p, hsa-miR-181b-2-3p,
hsa-miR-4695-3p, hsa-miR-6864-3p, hsa-miR-4500, hsa-miR-23b-3p, hsa-miR-199b-5p, hsa-miR-6134, hsa-miR-4705, hsa-miR-526b-5p, hsa-miR-1228-3p, hsa-let-7g-5p, hsa-miR-1207-5p, hsa-miR-30c-2-3p, hsa-miR-376a-2-5p, hsa-miR-6837-5p, hsa-miR-4735-3p, hsa-miR-1245a, hsa-miR-548b-3p, hsa-miR-585-5p, hsa-miR-3972, hsa-miR-4323, hsa-miR-4677-3p, hsa-miR-668-3p, hsa-miR-571, hsa-miR-1182, hsa-miR-4761-3p,
hsa-miR-499b-3p, hsa-miR-33a-3p, hsa-miR-3157-5p, hsa-miR-5687, hsa-miR-4530, hsa-miR-3942-3p, hsa-miR-190a-5p, hsa-miR-4662a-5p, hsa-miR-3123, hsa-miR-3688-3p, hsa-miR-519d-3p, hsa-miR-655-5p, hsa-miR-1250-3p, hsa-miR-5589-5p, hsa-miR-548ae-3p, hsa-miR-6770-3p, hsa-miR-362-3p, hsa-miR-330-3p, hsa-miR-98-3p, hsa-miR-29c-3p, hsa-miR-576-5p, hsa-miR-4690-3p, hsa-let-7f-1-3p, hsa-miR-625-5p, hsa-miR-4692,
hsa-miR-8079, hsa-miR-1273h-3p, hsa-miR-8067, hsa-miR-223-5p, hsa-miR-3679-3p, hsa-miR-23a-3p, hsa-miR-5703, hsa-miR-6848-3p, hsa-miR-1272, hsa-miR-455-3p, hsa-miR-6866-5p, hsa-let-7a-5p, hsa-miR-216a-3p, hsa-miR-1267, hsa-miR-181b-3p, hsa-miR-6722-5p, hsa-miR-5189-3p, hsa-miR-4667-3p, hsa-miR-6717-5p, hsa-miR-548as-5p, hsa-miR-579-3p, hsa-miR-3936, hsa-miR-887-5p, hsa-miR-3909, hsa-miR-4288,
hsa-miR-200c-3p, hsa-miR-126-5p, hsa-miR-8065, hsa-miR-6851-3p, hsa-miR-6741-5p, hsa-miR-3914, hsa-miR-4703-3p, hsa-miR-4717-5p, hsa-miR-624-5p, hsa-miR-204-3p, hsa-miR-4777-3p, hsa-miR-4505, hsa-miR-4793-5p, hsa-miR-151a-3p, hsa-miR-454-5p, hsa-miR-328-3p, hsa-miR-23b-5p, hsa-miR-5704, hsa-miR-1234-3p, hsa-miR-4660, hsa-miR-6802-5p, hsa-miR-5010-3p, hsa-miR-186-5p, hsa-miR-3173-5p, hsa-miR-520c-5p,
hsa-miR-4473, hsa-miR-1295b-5p, hsa-miR-6508-3p, hsa-miR-7160-5p, hsa-miR-5701, hsa-miR-4436a, hsa-miR-6795-5p, hsa-miR-3158-3p, hsa-miR-2117, hsa-miR-5787, hsa-miR-6775-3p, hsa-miR-513c-3p, hsa-miR-429, hsa-miR-7110-3p, hsa-miR-6748-5p, hsa-miR-98-5p, hsa-miR-138-2-3p, hsa-miR-4999-5p, hsa-miR-4445-3p, hsa-miR-519d-5p, hsa-miR-6788-5p, hsa-miR-2278, hsa-miR-6770-5p, hsa-miR-942-3p, hsa-miR-8086,
hsa-miR-7109-3p, hsa-miR-3191-5p, hsa-miR-106b-5p, hsa-miR-6730-5p, hsa-miR-1289, hsa-miR-552-5p, hsa-miR-5571-5p, hsa-miR-5582-3p, hsa-miR-7106-5p, hsa-miR-6721-5p, hsa-miR-3617-5p, hsa-miR-1468-3p, hsa-miR-6086, hsa-miR-889-5p, hsa-miR-224-5p, hsa-miR-1913, hsa-miR-7107-3p, hsa-miR-4446-3p, hsa-miR-8084, hsa-miR-6832-3p, hsa-miR-153-3p, hsa-miR-4770, hsa-miR-124-5p, hsa-miR-4438, hsa-miR-2355-5p,
hsa-miR-6759-5p, hsa-miR-128-3p, hsa-miR-30e-3p, hsa-miR-633, hsa-miR-219b-3p, hsa-miR-7150, hsa-miR-6133, hsa-miR-125a-5p, hsa-miR-890, hsa-miR-30a-5p, hsa-miR-3194-3p, hsa-miR-3137, hsa-miR-4448, hsa-miR-513a-5p, hsa-miR-4303, hsa-miR-3924, hsa-miR-514a-5p, hsa-miR-185-3p, hsa-miR-3126-5p, hsa-miR-643, hsa-miR-3682-5p, hsa-miR-4684-3p, hsa-miR-3153, hsa-miR-4731-3p, hsa-miR-132-5p,
hsa-miR-1286, hsa-miR-143-3p, hsa-miR-4648, hsa-miR-7976, hsa-miR-145-5p, hsa-miR-6739-3p, hsa-miR-7110-5p, hsa-miR-203b-5p, hsa-miR-5591-3p, hsa-miR-6733-5p, hsa-miR-660-3p, hsa-miR-4722-3p, hsa-miR-144-5p, hsa-miR-4764-5p, hsa-miR-6781-5p, hsa-miR-4490, hsa-miR-5588-5p, hsa-miR-6734-5p, hsa-miR-378h, hsa-miR-548ar-5p, hsa-miR-6726-5p, hsa-miR-6828-5p, hsa-miR-4781-3p, hsa-miR-527, hsa-miR-548o-5p,
hsa-miR-7113-3p, hsa-miR-122b-5p, hsa-miR-4495, hsa-miR-892b, hsa-miR-4517, hsa-miR-5581-5p, hsa-miR-6880-5p, hsa-miR-6820-3p, hsa-let-7c-5p, hsa-miR-4292, hsa-miR-132-3p, hsa-miR-659-3p, hsa-miR-1909-3p, hsa-miR-224-3p, hsa-miR-6083, hsa-miR-542-3p, hsa-miR-522-5p, hsa-miR-7854-3p, hsa-miR-6756-5p, hsa-miR-373-5p, hsa-miR-1910-3p, hsa-miR-6852-3p, hsa-miR-6088, hsa-miR-1287-5p, hsa-miR-3140-5p,
hsa-miR-507, hsa-miR-4328, hsa-miR-1976, hsa-miR-3150a-3p, hsa-miR-204-5p, hsa-miR-4742-3p, hsa-miR-609, hsa-miR-570-3p, hsa-miR-6507-5p, hsa-miR-877-3p, hsa-miR-582-5p, hsa-miR-4671-3p, hsa-miR-451a, hsa-miR-573, hsa-miR-449b-5p, hsa-miR-590-3p, hsa-miR-7844-5p, hsa-miR-4458, hsa-miR-6752-3p, hsa-miR-4474-3p, hsa-miR-6514-5p, hsa-miR-208a-3p, hsa-miR-2115-3p, hsa-miR-6874-3p, hsa-miR-208b-3p,
hsa-miR-1197, hsa-miR-135a-5p, hsa-miR-6852-5p, hsa-miR-383-3p, hsa-miR-125a-3p, hsa-miR-7977, hsa-miR-4711-5p, hsa-miR-3662, hsa-miR-4313, hsa-miR-363-5p, hsa-miR-106b-3p, hsa-miR-100-5p, hsa-miR-6787-5p, hsa-miR-3649, hsa-miR-370-3p, hsa-miR-126-3p, hsa-miR-339-5p, hsa-miR-548t-3p, hsa-miR-155-5p, hsa-miR-7151-3p, hsa-miR-6746-5p, hsa-miR-4659b-5p, hsa-miR-2113, hsa-miR-28-3p, hsa-miR-215-5p,
hsa-miR-7845-5p, hsa-miR-136-5p, hsa-miR-6756-3p, hsa-miR-2682-3p, hsa-miR-8080, hsa-miR-765, hsa-miR-642b-5p, hsa-miR-4430, hsa-miR-518d-5p, hsa-miR-1284, hsa-miR-3180-5p, hsa-miR-3925-3p, hsa-miR-6827-5p, hsa-miR-548at-3p, hsa-miR-548ak, hsa-miR-5691, hsa-miR-4723-3p, hsa-miR-501-3p, hsa-miR-6803-5p, hsa-miR-548z, hsa-miR-577, hsa-miR-532-5p, hsa-miR-6881-3p, hsa-miR-627-5p, hsa-miR-19a-3p,
hsa-miR-652-5p, hsa-miR-28-5p, hsa-miR-4482-3p, hsa-miR-509-5p, hsa-miR-6074, hsa-miR-548av-3p, hsa-miR-378b, hsa-miR-6780b-3p, hsa-miR-488-5p, hsa-miR-548aj-3p, hsa-miR-16-5p, hsa-miR-6895-5p, hsa-miR-4469, hsa-miR-196b-5p, hsa-miR-374a-3p, hsa-miR-4700-3p, hsa-miR-1252-5p, hsa-miR-3921, hsa-miR-652-3p, hsa-miR-523-5p, hsa-miR-548w, hsa-miR-374c-5p, hsa-miR-210-3p, hsa-miR-298, hsa-miR-6786-5p,
hsa-miR-4511, hsa-miR-217-5p, hsa-miR-625-3p, hsa-miR-3686, hsa-miR-4476, hsa-miR-4708-5p, hsa-miR-1247-3p, hsa-miR-6753-3p, hsa-miR-6508-5p, hsa-miR-2116-5p, hsa-miR-548g-5p, hsa-miR-5700, hsa-miR-198, hsa-miR-618, hsa-miR-6888-5p, hsa-miR-148b-3p, hsa-miR-4451, hsa-miR-449b-3p, hsa-miR-591, hsa-miR-550b-2-5p, hsa-miR-1303, hsa-miR-4673, hsa-miR-892c-3p, hsa-miR-3688-5p, hsa-miR-6513-3p,
hsa-miR-3198, hsa-miR-526b-3p, hsa-miR-519a-5p, hsa-miR-597-3p, hsa-miR-6861-3p, hsa-miR-6753-5p, hsa-miR-320b, hsa-miR-3658, hsa-miR-329-5p, hsa-miR-3117-3p, hsa-miR-7159-3p, hsa-miR-153-5p, hsa-miR-146a-3p, hsa-let-7c-3p, hsa-miR-6718-5p, hsa-miR-367-5p, hsa-miR-7112-3p, hsa-miR-4284, hsa-miR-18b-5p, hsa-miR-1301-3p, hsa-miR-3139, hsa-miR-4752, hsa-miR-211-5p, hsa-miR-644a, hsa-miR-4664-5p,
hsa-miR-3907, hsa-miR-148a-5p, hsa-miR-6819-5p, hsa-miR-574-3p, hsa-miR-589-3p, hsa-miR-1252-3p, hsa-miR-122-5p, hsa-miR-6830-3p, hsa-miR-4706, hsa-miR-4753-3p, hsa-miR-6772-3p, hsa-miR-450b-3p, hsa-miR-5093, hsa-miR-4639-3p, hsa-miR-186-3p, hsa-miR-944, hsa-miR-6821-3p, hsa-miR-6890-5p, hsa-miR-147a, hsa-miR-6749-3p, hsa-miR-3663-5p, hsa-miR-603, hsa-miR-4757-3p, hsa-miR-6787-3p, hsa-miR-5000-3p,
hsa-miR-6778-3p, hsa-miR-508-5p, hsa-miR-500a-3p, hsa-miR-299-3p, hsa-miR-106a-3p, hsa-miR-4325, hsa-miR-6759-3p, hsa-miR-525-5p, hsa-miR-450a-2-3p, hsa-miR-297, hsa-miR-154-3p, hsa-miR-7155-5p, hsa-miR-616-5p, hsa-miR-486-5p, hsa-miR-549a-3p, hsa-miR-4755-3p, hsa-miR-544a, hsa-miR-4680-3p, hsa-miR-135b-5p, hsa-miR-602, hsa-miR-320c, hsa-miR-4329, hsa-miR-3606-5p, hsa-miR-4265, hsa-miR-503-3p,
hsa-miR-4251, hsa-miR-96-5p, hsa-miR-670-5p, hsa-miR-548d-5p, hsa-miR-6849-5p, hsa-miR-8073, hsa-miR-4724-5p, hsa-miR-578, hsa-miR-6808-3p, hsa-miR-505-5p, hsa-miR-548ao-5p, hsa-miR-4797-5p, hsa-miR-1224-3p, hsa-miR-6832-5p, hsa-miR-504-5p, hsa-miR-9500, hsa-miR-4279, hsa-miR-4498, hsa-miR-6835-3p, hsa-miR-6743-5p, hsa-miR-7849-3p, hsa-miR-770-5p, hsa-miR-3064-5p, hsa-miR-6758-5p, hsa-miR-4423-5p,
hsa-miR-545-3p, hsa-miR-511-5p, hsa-miR-3174, hsa-miR-146b-5p, hsa-miR-411-5p, hsa-miR-4699-5p, hsa-miR-548ac, hsa-miR-526a-5p, hsa-miR-6777-3p, hsa-miR-1293, hsa-miR-612, hsa-miR-4691-5p, hsa-miR-4261, hsa-miR-513a-3p, hsa-miR-194-5p, hsa-miR-6504-5p, hsa-miR-5189-5p, hsa-miR-3678-5p, hsa-miR-27b-3p, hsa-miR-6503-5p, hsa-miR-183-3p, hsa-miR-4277, hsa-miR-4738-3p, hsa-miR-6830-5p, hsa-miR-8085,
hsa-miR-4796-3p, hsa-miR-4519, hsa-miR-3115, hsa-miR-5197-3p, hsa-miR-6836-5p, hsa-miR-7-2-3p, hsa-miR-5585-3p, hsa-miR-6843-3p, hsa-miR-339-3p, hsa-miR-4699-3p, hsa-miR-1273h-5p, hsa-miR-193a-3p, hsa-miR-6809-3p, hsa-miR-634, hsa-miR-3973, hsa-miR-5003-5p, hsa-miR-6740-3p, hsa-miR-6069, hsa-miR-1185-1-3p, hsa-miR-873-5p, hsa-miR-6715a-3p, hsa-miR-642a-3p, hsa-miR-3646, hsa-miR-4302, hsa-miR-4524a-3p,
hsa-miR-142-3p, hsa-miR-5685, hsa-miR-27a-3p, hsa-miR-205-5p, hsa-miR-376b-3p, hsa-miR-302a-5p, hsa-miR-4524a-5p, hsa-miR-6799-3p, hsa-miR-450b-5p, hsa-miR-6844, hsa-miR-218-2-3p, hsa-miR-661, hsa-miR-383-5p, hsa-miR-466, hsa-miR-6789-3p, hsa-miR-655-3p, hsa-miR-1343-3p, hsa-miR-1265, hsa-miR-590-5p, hsa-miR-6511b-5p, hsa-miR-302d-3p, hsa-miR-6737-5p, hsa-miR-3622b-3p, hsa-miR-140-3p, hsa-miR-6827-3p,
hsa-miR-548ay-3p, hsa-miR-3927-3p, hsa-miR-7-5p, hsa-miR-6506-5p, hsa-miR-664b-3p, hsa-miR-4691-3p, hsa-miR-1-5p, hsa-miR-3652, hsa-miR-4446-5p, hsa-miR-6124, hsa-miR-933, hsa-miR-3187-3p, hsa-miR-4739, hsa-miR-138-5p, hsa-miR-3976, hsa-miR-511-3p, hsa-miR-548ad-5p, hsa-miR-509-3-5p, hsa-miR-7111-3p, hsa-miR-7162-3p, hsa-miR-3190-3p, hsa-miR-550a-3p, hsa-miR-6892-3p, hsa-miR-8053, hsa-miR-520d-5p,
hsa-miR-7156-3p, hsa-miR-5187-5p, hsa-miR-6131, hsa-miR-642b-3p, hsa-miR-6807-3p, hsa-miR-130a-3p, hsa-miR-6799-5p, hsa-miR-4804-3p, hsa-miR-1208, hsa-miR-1305, hsa-miR-497-5p, hsa-miR-4798-3p, hsa-miR-1304-5p, hsa-miR-4638-5p, hsa-miR-4779, hsa-miR-6512-5p, hsa-miR-4437, hsa-miR-3691-5p, hsa-miR-5588-3p, hsa-miR-6509-3p, hsa-miR-10a-3p, hsa-miR-4635, hsa-miR-4780, hsa-miR-302b-5p, hsa-miR-3678-3p,
hsa-miR-6081, hsa-miR-548ao-3p, hsa-miR-3119, hsa-miR-495-3p, hsa-miR-331-3p, hsa-miR-4756-3p, hsa-miR-4747-5p, hsa-miR-183-5p, hsa-miR-504-3p, hsa-miR-6871-3p, hsa-miR-6722-3p, hsa-miR-3202, hsa-miR-600, hsa-miR-3125, hsa-miR-4295, hsa-miR-7973, hsa-miR-570-5p, hsa-miR-2355-3p, hsa-miR-6516-5p, hsa-miR-1587, hsa-miR-4533, hsa-miR-1253, hsa-miR-4786-5p, hsa-miR-2110, hsa-miR-33b-5p,
hsa-miR-4746-3p, hsa-miR-5579-3p, hsa-miR-548am-5p, hsa-miR-520d-3p, hsa-miR-4656, hsa-miR-6513-5p, hsa-miR-1285-3p, hsa-miR-4482-5p, hsa-miR-548c-3p, hsa-miR-4418, hsa-miR-744-3p, hsa-miR-1291, hsa-miR-323b-3p, hsa-miR-6794-5p, hsa-miR-518f-5p, hsa-miR-653-5p, hsa-miR-548e-5p, hsa-miR-5693, hsa-miR-30e-5p, hsa-miR-6865-5p, hsa-miR-1468-5p, hsa-miR-1225-3p, hsa-miR-134-3p, hsa-miR-622, hsa-miR-4467,
hsa-miR-500b-3p, hsa-miR-3168, hsa-miR-4722-5p, hsa-miR-4743-3p, hsa-miR-4688, hsa-miR-4733-5p, hsa-miR-4524b-5p, hsa-miR-621, hsa-miR-365a-3p, hsa-miR-642a-5p, hsa-miR-744-5p, hsa-miR-181d-5p, hsa-miR-6794-3p, hsa-miR-641, hsa-miR-7111-5p, hsa-miR-4677-5p, hsa-miR-5196-3p, hsa-miR-4271, hsa-miR-520a-3p, hsa-miR-6878-5p, hsa-miR-375-3p, hsa-miR-8054, hsa-miR-3130-3p, hsa-miR-342-3p, hsa-miR-6511a-5p

microRNA set: Chemical carcinogenesis - reactive oxygen species
